# gamma-aminobutyric acid secretion, neurotransmission

Organism: Caenorhabditis elegans
Source: Gene Ontology annotations
Aspect: biological process
Evidence codes: ISS sequence or structural similarity

The regulated release of gamma-aminobutyric acid by a cell, in which the gamma-aminobutyric acid acts as a neurotransmitter.

Genes annotated directly (1):
- best-1 (Bestrophin homolog 1): involved in, ISS

Identifier: GO:0061534
Parent terms: is a neurotransmitter secretion; is a gamma-aminobutyric acid secretion; part of synaptic transmission, GABAergic
